Organism: Gallus gallus
Source: Gene Ontology annotations
Aspect: biological process
Evidence codes: IEA electronic annotation; ISS sequence or structural similarity

Genes annotated directly (1):
- GATA3 (GATA binding protein 3): involved in, ISS; IEA

GO term: regulation of cellular response to X-ray
Any process that modulates the frequency, rate or extent of cellular response to X-ray.
Identifier: GO:2000683
Synonyms: regulation of cellular response to X-ray radiation stimulus
Parent terms: is a regulation of response to stimulus; is a regulation of cellular process
Regulates: regulates cellular response to X-ray
